# combined oxidative phosphorylation deficiency 31

Organism: Homo sapiens
Source: Alliance of Genome Resources disease annotations
Evidence codes: IAGP association of genotype and phenotype

A combined oxidative phosphorylation deficiency characterized by global developmental delay, severe hypotonia, and left ventricular non-compaction that has material basis in homozygous or compound heterozygous mutation in the MIPEP gene on chromosome 13q12.12.

Associated genes (1):
- MIPEP (mitochondrial intermediate peptidase): implicated, IAGP

Identifier: DOID:0111488
Synonyms: COXPD31; lethal left ventricular non-compaction-seizures-hypotonia-cataract-developmental delay syndrome; MIPEP-related condition
Parent terms: is a autosomal recessive disease; is a combined oxidative phosphorylation deficiency
